pore complex
Mus musculus, Gene Ontology annotations

A protein complex providing a discrete opening in a membrane that allows the passage of gases and/or liquids.

Identifier: GO:0046930
Synonyms: pore
Parent terms: is a membrane protein complex
Child terms with annotated genes: membrane attack complex (8); mitochondrial permeability transition pore complex (7); glomerular endothelium fenestra (1)
Aspect: cellular component
Evidence codes: IBA biological aspect of ancestor; IEA electronic annotation; IMP mutant phenotype; ISO sequence orthology; ISS sequence or structural similarity

Genes annotated directly (8):
- Adam10 (a disintegrin and metallopeptidase domain 10): part of, IMP PMID:30463011; IEA; ISO
- Afdn (afadin, adherens junction formation factor): part of, IMP PMID:30463011; ISO
- Bak1 (BCL2-antagonist/killer 1): part of, ISS; IEA; ISO
- Bax (BCL2-associated X protein): part of, ISS; IEA; ISO
- Bcl2 (B cell leukemia/lymphoma 2): part of, IEA; ISO
- Pdzd11 (PDZ domain containing 11): part of, IMP PMID:30463011; IEA; ISO
- Plekha7 (pleckstrin homology domain containing A7): part of, IMP PMID:30463011; IBA; IEA; ISO
- Tspan33 (tetraspanin 33): part of, IMP PMID:30463011; IEA; ISO

Further genes annotated to more specific terms (15):
- AI182371 (expressed sequence AI182371)
- C6 (complement component 6)
- C7 (complement component 7)
- C8a (complement component 8, alpha polypeptide)
- C8b (complement component 8, beta polypeptide)
- C8g (complement component 8, gamma polypeptide)
- C9 (complement component 9)
- Cd34 (CD34 antigen)
- Hc (hemolytic complement)
- Ppif (peptidylprolyl isomerase F (cyclophilin F))
- Slc25a31 (solute carrier family 25 (mitochondrial carrier; adenine nucleotide translocator), member 31)
- Slc25a4 (solute carrier family 25 (mitochondrial carrier, adenine nucleotide translocator), member 4)
- Slc25a5 (solute carrier family 25 (mitochondrial carrier, adenine nucleotide translocator), member 5)
- Spg7 (SPG7, paraplegin matrix AAA peptidase subunit)
- Vdac1 (voltage-dependent anion channel 1)
